Relations of Homo sapiens HIBADH in MSigDB transcription factor motif sets, through Pathway Commons

HIBADH has its expression controlled by ESR1; ESRRA; FOXF2; FOXO3; FOXO4; GFI1; HNF4A; LEF1; MEF2A; NR2F2; NRF1; PBX1; PITX2; PPARA; RREB1.